# Uterine Polyp

Organism: Homo sapiens
Source: DisGeNET, all sources
Class: Neoplastic Process

Score below 0.1, mostly text-mined (41):
- HMGA2 (high mobility group AT-hook 2)
- TP53 (tumor protein p53)
- BCL2 (BCL2 apoptosis regulator)
- CTNNB1 (catenin beta 1)
- PGR (progesterone receptor)
- CLDN3 (claudin 3)
- CYP19A1 (cytochrome P450 family 19 subfamily A member 1)
- DFFA (DNA fragmentation factor subunit alpha)
- DFFB (DNA fragmentation factor subunit beta)
- ENG (endoglin)
- ESR1 (estrogen receptor 1)
- ESR2 (estrogen receptor 2)
- MSTN (myostatin)
- GPER1 (G protein-coupled estrogen receptor 1)
- HMGA1 (high mobility group AT-hook 1)
- SLC29A2 (solute carrier family 29 member 2)
- HOXA10 (homeobox A10)
- HOXA11 (homeobox A11)
- IFNG (interferon gamma)
- IGF1 (insulin like growth factor 1)
- IGFBP3 (insulin like growth factor binding protein 3)
- KIT (KIT proto-oncogene, receptor tyrosine kinase)
- KRAS (KRas proto-oncogene, GTPase)
- MCAM (melanoma cell adhesion molecule)
- MDM2 (MDM2 proto-oncogene)
- MMP2 (matrix metallopeptidase 2)
- NRAS (NRAS proto-oncogene, GTPase)
- PTEN (phosphatase and tensin homolog)
- PTGS2 (prostaglandin-endoperoxide synthase 2)
- RBP1 (retinol binding protein 1)
- RORC (RAR related orphan receptor C)
- SDC1 (syndecan 1)
- TNF (tumor necrosis factor)
- NR1H2 (nuclear receptor subfamily 1 group H member 2)
- VEGFA (vascular endothelial growth factor A)
- WNT1 (Wnt family member 1)
- IPO13 (importin 13)
- NR1H3 (nuclear receptor subfamily 1 group H member 3)
- SATB2 (SATB homeobox 2)
- FOXP3 (forkhead box P3)
- MIR152 (microRNA 152)

UMLS: C0156369
